Organism: Homo sapiens
Source: Enrichr library Rare Diseases GeneRIF Gene Lists
Set type: genes associated with a disease
Resource: https://www.ncbi.nlm.nih.gov/gene/about-generif

Genes (9):
- BCS1L (BCS1 ubiquinol-cytochrome c reductase complex chaperone)
- CTNS (cystinosin, lysosomal cystine transporter)
- FGF23 (fibroblast growth factor 23)
- HNF1A (HNF1 homeobox A)
- HNF4A (hepatocyte nuclear factor 4 alpha)
- PHEX (phosphate regulating endopeptidase X-linked)
- SLC16A12 (solute carrier family 16 member 12)
- SLC5A2 (solute carrier family 5 member 2)
- SLC6A8 (solute carrier family 6 member 8)

Gene set: Renal glycosuria
